Rod myopathy
Homo sapiens, Enrichr library Rare Diseases GeneRIF Gene Lists

Set type: genes associated with a disease
Resource: https://www.ncbi.nlm.nih.gov/gene/about-generif

Genes (26):
- MYPN (myopalladin)
- TNNT1 (troponin T1, slow skeletal type)
- ACTC1 (actin alpha cardiac muscle 1)
- TPM1 (tropomyosin 1)
- DES (desmin)
- CACNA1C (calcium voltage-gated channel subunit alpha1 C)
- ACTA1 (actin alpha 1, skeletal muscle)
- TNNT2 (troponin T2, cardiac type)
- LMOD3 (leiomodin 3)
- TMOD1 (tropomodulin 1)
- RYR1 (ryanodine receptor 1)
- CUL3 (cullin 3)
- TK2 (thymidine kinase 2)
- TPM3 (tropomyosin 3)
- NEB (nebulin)
- FLNC (filamin C)
- KLHL40 (kelch like family member 40)
- CNNM4 (cyclin and CBS domain divalent metal cation transport mediator 4)
- ADSS1 (adenylosuccinate synthase 1)
- KBTBD13 (kelch repeat and BTB domain containing 13)
- CFL2 (cofilin 2)
- ACTN1 (actinin alpha 1)
- TPM4 (tropomyosin 4)
- KLHL41 (kelch like family member 41)
- TPM2 (tropomyosin 2)
- MYH7 (myosin heavy chain 7)
